Organism: Dictyostelium discoideum
Source: Gene Ontology annotations
Aspect: molecular function
Evidence codes: EXP inferred from experiment; IBA biological aspect of ancestor; IDA direct assay; IEA electronic annotation; ISS sequence or structural similarity

Genes annotated directly (9):
- DDB_G0284243 (protein phosphatase 2C-related protein): enables, IEA; ISS; IBA
- pho2A (protein phosphatase 2A catalytic subunit): enables, IDA PMID:10491107; IDA PMID:21562226; IEA; IBA
- canA (CaM-dependent protein phosphatase, catalytic subunit): enables, EXP PMID:10608845; EXP PMID:11352578; EXP PMID:8681950; IDA PMID:9765812; 1 more
- spnA: enables, IDA PMID:9585512; IEA; IBA
- DDB_G0283417 (hypothetical protein): enables, IEA; ISS
- DDB_G0271112 (hypothetical protein): enables, IBA
- pten (3-phosphatidylinositol 3-phosphatase): enables, IEA; ISS
- ppp4C (protein phosphatase 4 catalytic subunit): enables, IDA PMID:17353263; IEA; IBA
- DDB_G0292900 (hypothetical protein): enables, IBA

Genes annotated directly: enables, IEA (15):
mpl3 DDB_G0288707 DDB_G0292880 mpl1 DDB_G0281963 DDB_G0272871 mpl2 DDB_G0271350 DDB_G0271690 DDB_G0273729 DDB_G0269404 DDB_G0285449 DDB_G0275113 DDB_G0273199 fcpA

Genes annotated directly: enables, IEA; IBA (16):
- DDB_G0290075 (protein phosphatase 2C)
- DDB_G0278499 (protein phosphatase 2C)
- DDB_G0280067 (protein phosphatase 2C-related protein)
- DDB_G0283157 (hypothetical protein)
- ppp6C (protein phosphatase 6 catalytic subunit)
- DDB_G0288107 (protein phosphatase 2C-related protein)
- DDB_G0282105 (protein phosphatase 2C)
- DDB_G0272680 (protein phosphatase 2C)
- ublcp1-2 (ubiquitin-like domain-containing CTD phosphatase 1)
- DDB_G0283187 (protein phosphatase)
- ublcp1-1 (ubiquitin-like domain-containing CTD phosphatase 1)
- DDB_G0283919 (protein phosphatase 2C-related protein)
- DDB_G0274153 (protein phosphatase 2C)
- DDB_G0270176 (leucine-rich repeat-containing protein)
- pppB (protein phosphatase 1, catalytic subunit)
- DDB_G0279461 (protein phosphatase 2C)

Further genes annotated to more specific terms (2):
- DDB_G0281975 (hypothetical protein)
- pppA (protein phosphatase 2A scaffold subunit)

GO term: protein serine/threonine phosphatase activity
Catalysis of the reaction: protein serine phosphate + H2O = protein serine + phosphate, and protein threonine phosphate + H2O = protein threonine + phosphate.
Identifier: GO:0004722
Synonyms: serine/threonine specific protein phosphatase activity
Parent terms: is a phosphoprotein phosphatase activity
Child terms with annotated genes: calcium-dependent protein serine/threonine phosphatase activity (2); RNA polymerase II CTD heptapeptide repeat phosphatase activity (4); myosin phosphatase activity (2)
